GO term: oxalate transmembrane transporter activity
Species: Danio rerio
Database: Gene Ontology annotations
Description: Enables the transfer of oxalate from one side of a membrane to the other. Oxalate, or ethanedioic acid, occurs in many plants and is highly toxic to animals.
Identifier: GO:0019531
Synonyms: oxalic acid transporter activity
Parent terms: is a dicarboxylic acid transmembrane transporter activity
Child terms with annotated genes: oxalate:chloride antiporter activity (1)
Aspect: molecular function
Evidence codes: IBA biological aspect of ancestor; IDA direct assay

Genes annotated directly (1):
- slc26a5 (solute carrier family 26 member 5): enables, IDA PMID:17442754; IBA

Genes annotated directly: enables, IBA (6):
- slc26a1 (solute carrier family 26 member 1)
- slc26a10 (solute carrier family 26 member 10)
- slc26a2 (solute carrier family 26 member 2)
- slc26a4 (solute carrier family 26 member 4)
- slc26a6.2 (solute carrier family 26 member 6, tandem duplicate 2)
- slc26a6l2 (solute carrier family 26 member 6, like 2)
